abolished nuclear pore localization to mitotic nuclear bridge
Schizosaccharomyces pombe, PomBase single-locus phenotype annotations

A localization phenotype observed in the vegetative growth phase of the life cycle in which nuclear pore localization to the portion of the nuclear envelope enclosing the mitotic nuclear bridge does not occur. The nuclear bridge is a narrow constricted region of the nucleus that forms around the mitotic spindle during anaphase. Normally, nuclear pores that lack baskets are found in the midzone of the nuclear bridge.

Identifier: FYPO:0007458
Synonyms: abolished NPC localization to mitotic nuclear bridge; abolished nuclear pore complex localization to mitotic nuclear bridge; abolished nuclear pore distribution to mitotic nuclear bridge; abolished nuclear pore localisation to mitotic nuclear bridge; abolished nuclear pore localization in nuclear envelope at mitotic nuclear bridge; abolished nuclear pore localization to mitotic nuclear bridge during vegetative growth
Parent terms: is a abnormal nuclear pore localization during mitosis

Genes whose perturbation gives this phenotype (1):
- les1 (nuclear bridge Ish domain protein Les1): les1delta (deletion, microscopy) PMID:32848252
